Organism: Homo sapiens
Source: Harmonizome dataset MotifMap Predicted Transcription Factor Targets
Set type: transcription factor
Association: target gene-transcription factor associations predicted using known transcription factor binding site motifs
Measurement: association by computational motif search

Genes (108):
ABHD14B, ALCAM, ANGEL1, ARPP21, ATOH7, ATP2C1, ATPAF2, ATXN2L, BCDIN3D-AS1, BMP1, CDH23, CLVS1, CNTN1, COL1A2, COQ8B, CTNNBL1, DLL4, DRD1, DTYMK, DUS4L, DYNC1I2, EIF3H, EIF4E3, ELAVL4, EPSTI1,
FBXL7, FGF1, FHIP2A, FKBP15, FNDC3A, FOXN3-AS1, G6PC2, HIVEP3, HSD3B7, HTR7, IL5RA, INPP5J, KASH5, KCNH5, KIAA1614, KIRREL2, KLHL35, LIMCH1, LINC00658, LINC00678, LINC00911, LINC02898, LOC340107, LOC400927, LOC401463,
LSM12, LZTS1, MAPK12, MAPK9, MAST1, MBNL2, MEIS2, MEX3A, MIR18B, MIR4493, MIR96, MRPL24, MRPL58, NDRG2, NEK2, NHSL3, NMI, NR5A2, OR52Z1, PHEX, PKIA, PLCB1, PLCL2, PPFIA4, PRCD,
PRDM1, PRMT8, PRR14, RALGAPA2, RCAN3, REC8, SCNN1A, SCUBE1, SDK2, SEMA6D, SLC35B1, SLC43A1, SMIM18, SPMIP2, STAG2, STXBP6, TAFA1, TBR1, TCF12, TJAP1, TP53INP2, TRPM3, UBALD1, UBE2M, UBXN10,
VWA5B1, WASF2, XPNPEP1, YBX2, ZBTB20, ZBTB38, ZC3H3, ZNF503-AS1

Set: Tal-1beta:E47
